Organism: Homo sapiens
Source: MSigDB 2026.2.Hs, Human Phenotype Ontology

Members (24):
AHDC1, ARID2, BICD2, CILK1, COPB2, EXOSC2, FDXR, GRIK2, JKAMP, KDM2B, KDM6B, LMNB1, LMNB2, MADD, MSL2, NUP214, PPP1R21, SPOUT1, STAMBP, TBCK, TET3, TMEM63B, TRAPPC12, TSEN15

Gene list: HP_EXTRA_AXIAL_CEREBROSPINAL_FLUID_ACCUMULATION
Extra-axial cerebrospinal fluid accumulation. An increased amount of cerebrospinal fluid (CSF) in the subarachnoid space. [https://orcid.org/0000-0002-0736-9199, PMID:22327705, PMID:23838695]
Exact source: HP:0012510
